Organism: Homo sapiens
Source: Gene Ontology annotations
Aspect: biological process
Evidence codes: IEA electronic annotation

Genes annotated directly (1):
- ALLC (allantoicase): involved in, IEA

GO term: allantoin catabolic process
The chemical reactions and pathways resulting in the breakdown of allantoin, (2,5-dioxo-4-imidazolidinyl)urea.
Identifier: GO:0000256
Synonyms: allantoin assimilation; allantoin breakdown; allantoin catabolism; allantoin degradation
Parent terms: is a allantoin metabolic process; is a catabolic process
